Organism: Homo sapiens
Source: ChEA3 tissue library, liver
Content: genes co-expressed with the factor in samples of this tissue

Co-expressed genes (300):
RPL3P13, DMRTC1, BCAS2P1, HMGA1P5, RP11-700P18.2, GGTLC1, RPL23AP41, RP11-51L5.2, RP11-63K6.4, GMPSP1, OR4F8P, UBE2V1P11, RP11-146F11.2, TMSB4XP1, RP4-706A16.3, HNRNPA1P63, AC079325.5, AC092610.12, RPL39P34, LDHAL6DP, CTB-47B8.1, EIF4BP4, DCLRE1CP1, RP11-357K9.2, AC006026.1,
SCT, RP11-392E22.3, RP11-730A19.7, DNASE2B, RPL5P21, RP11-419N10.5, RPL3P4, AC009474.2, AC108448.2, TPT1P6, ESX1, RP11-585F1.8, DBIP2, KRTAP5-5, MTND1P22, U51561.1, RPSAP61, RP11-746M1.8, RNF126P1, PITX3, BTNL2, OR52B3P, MTND3P21, PRSS44P, AP000349.1,
AP000349.2, OR1F12P, AC079741.2, GAPDHP52, CH17-124M20.1, PPP1R2P6, UTF1, TRBV4-1, RP11-14K2.1, TCF15, MRRFP1, RP11-147K6.1, EIF5AP4, ATP5MC2P4, RP11-26H16.4, KRT18P50, IGLJ1, CCDC160, RP11-20O24.4, ST13P13, RP11-434D2.10, DGKZP1, ATF4P3, YIPF2, C20orf202,
LL0XNC01-240C2.1, CYP1D1P, RP11-159H22.1, AC006195.2, CNN2P9, TXNP5, TPT1P7, RP11-152F13.10, MAP2K4P1, RP11-351O1.3, CTC-340A15.1, FUNDC2P4, SLC37A3, RAC1P3, RP11-1029M24.1, STRA8, RP11-494O16.3, RP11-130L8.3, DEFT1P, CCL1, RP11-416A17.1, RP13-228J13.5, CTC-360J11.4, RP11-565J7.1, BRAFP1,
MTND6P24, CABCOCO1, CTD-2331H12.5, CRYBA1, SPACA5, RPL5P10, AC010878.3, C1QTNF4, RPL5P12, DMRTC1B, RP11-1042B17.1, RP11-79D8.2, OR52U1P, CTD-2022H16.3, RP11-75A9.3, ADH5P4, DNAI7, RPL5P27, RPL5P5, SLC25A5P2, TRBJ2-6, C19orf18, RP11-386I14.2, DUSP8, SYNDIG1,
TBC1D20, AC013404.1, OR52K3P, PM20D1, ARL4AP2, RP11-724O16.1, SLC5A7, RPL36AP43, RP11-467I20.3, RP11-481H12.1, RPL9P31, RP11-139K1.2, RP11-1070B7.2, TREX2, PHF5A, OR52T1P, EEF1B2P3, RPL15P2, NEDD9, TMEM240, ZCCHC3, NRSN2, KCNK7, ART5, RP11-428P16.2,
GTF2IP5, RP11-360D2.2, FAM180A, CFAP61, RPL5P3, ZNF135, KRTAP5-1, PTGES3P1, RP1-159M24.1, PLEKHA3P1, ZNF416, RP11-568A7.1, RPL12P4, TRBV5-1, RPS4XP20, CSRNP2, RPL5P34, DRC11, ZNF256, RPL3P9, PRSS45P, C6orf52, RP11-163O19.8, CYP3A51P, RPL35P5,
BRD1, HRAS, KAT5, RPRML, RP11-343B22.2, PRSS42P, RPL4P2, PFDN5, RBM44, RPL6P30, GALP, RP5-1052I5.2, CLVS1, RPS24P12, MID1IP1, TMEM81, MYOZ3, AC108463.2, ADGRB3, ATF4, C20orf96, PODN, RP5-1132H15.3, RP11-458F8.1, ACTR1A,
FAM199X, EMILIN3, ADRA1D, SLC25A5P3, AC008155.1, SGCA, RPL5P28, FCF1P7, ELOCP19, PGBD3, SOWAHD, TMIE, GZF1, RPL36AP13, LRRC56, SRSF12, AANAT, TLE1, SMARCAL1, RP11-544A12.5, OLFM5P, RP5-849H19.2, RPL3P5, OVOL2, PTN,
ATP6AP2, SOX15, APBB1, HNRNPA1P61, ZNF630, HAUS7, CH507-216K13.1, ZSCAN18, RPL18AP3, HHIPL1, CHKB, RBM22, GPR26, FAM218A, JTBP1, TMEM74B, LRRC24, MTCP1, ACR, RGS8, CLEC18B, HFM1, ZNF418, AC016734.2, H2BW2,
ARRDC5, CTAGE8, POLR3F, CTC-441N14.4, RPL5P7, SCYL1, ZNF474, CDAN1, CRYGN, GBP2, RP11-397E7.1, GNG5B, ITPKC, BCL7B, HNRNPA1P3, TAB1, CFAP73, TMSB15B, UBE2A, CHCHD2P9, PNCK, CTAGE15, ZNF653, EEF1GP8, HNRNPDLP4,
RP11-446E24.4, RP11-330H6.5, BEND5, RPS2P55, RAB9B, PAICSP5, TCAF1, RPL23AP61, KCNK13, GNAQ, EIF4A1P7, PSMF1, AC009245.3, NRL, RP11-718B12.5, WDR64, ANKK1, RPS3AP5, SLC9A7P1, SNX16, TMEM31, RP11-36C20.1, CLXN, USP11, PSMD13

Transcription factor: ZSCAN1 (zinc finger and SCAN domain containing 1)
